Organism: Drosophila melanogaster
Source: FlyBase phenotype annotations (phenotypic class, or the anatomical structure affected)

Genes whose perturbation gives this phenotype (29):
- alphaCOP (Coat Protein (coatomer) alpha): αCOP<2750> (adult stage, decreased number, somatic clone) PMID:37498742
- AP-1-2beta (Adaptor Protein complex 1/2, beta subunit): AP-1-2β<JF02963> PMID:26924690
- AP-2alpha (Adaptor Protein complex 2, alpha subunit): AP-2α<HMS00653> PMID:26924690
- Arl5 (ADP-ribosylation factor-like 5): Arl5<KO1> PMID:25795912
- Atg1 (Autophagy-related 1): Atg1<25> (third instar larval stage) PMID:21589871
- Bulli (bulli): Bulli<6-61> (third instar larval stage) PMID:32499409
- car (carnation): car<1> PMID:22160599
- Chc (Clathrin heavy chain): Chc<unspecified> (somatic clone) PMID:26924690
- dor (deep orange): dor<8> (somatic clone) PMID:22160599
- ema (endosomal maturation defective): ema<f07675> PMID:20194640
- hook (hook): hook<11> PMID:10198042; hook<8> PMID:10198042
- Hrs (Hepatocyte growth factor regulated tyrosine kinase substrate): Hrs<D28> PMID:11832215; Hrs<4-19-3> (somatic clone, third instar larval stage) PMID:27056762
- Hsc70-4 (Heat shock protein 70 cognate 4): Hsc70-4<HS1-25> (somatic clone) PMID:12427870
- l(2)gd1 (lethal (2) giant discs 1): l(2)gd1<d7> (somatic clone) PMID:23178945
- lsn (larsen): lsn<SS6> (somatic clone, third instar larval stage) PMID:27056762
- Mon1 (Monensin sensitivity 1): Mon1<mut4> (somatic clone) PMID:23418349
- Ocrl (Oculocerebrorenal syndrome of Lowe): Ocrl<Δ3> (third instar larval stage) PMID:29028801
- Rab2 (Rab2): Rab2<Δ1> (third instar larval stage) PMID:29940804
- Rab5 (Rab5): Rab5<2> PMID:12743108; Rab5<2> (P-stage, somatic clone) PMID:25158855
- Rme-8 (Receptor mediated endocytosis 8): Rme-8<A9> (somatic clone) PMID:15051737
- shi (shibire): shi<XFRT1> (somatic clone) PMID:26924690; shi<1> PMID:1692513; shi<1> (heat sensitive) PMID:12876219; 1 more
- shrb (shrub): shrb<O3> (somatic clone, third instar larval stage) PMID:27056762; shrb<4> (embryonic stage) PMID:37872795; shrb<G5> (P-stage, somatic clone) PMID:25158855
- spin (spinster): spin<unspecified> PMID:12408844
- Stam (Signal transducing adaptor molecule): Stam<19> (somatic clone, third instar larval stage) PMID:27056762
- Vha68-2 (Vacuolar H[+] ATPase 68 kDa subunit 2): Vha68-2<R6> (larval stage, somatic clone) PMID:20460366
- Vps25 (Vacuolar protein sorting 25): Vps25<N55> (somatic clone) PMID:16611691; Vps25<A3> (somatic clone, cell autonomous, third instar larval stage) PMID:16256743
- Vps26 (Vacuolar protein sorting 26): Vps26<B> PMID:24781186; Vps26<C> PMID:24781186
- Vps28 (Vacuolar protein sorting 28): Vps28<D2> (somatic clone, third instar larval stage) PMID:27056762; Vps28<B9> (P-stage, somatic clone) PMID:25158855
- Vps35 (Vacuolar protein sorting 35): Vps35<MH20> (progressive) PMID:24781186

Phenotype: endosome
